# Hnf4a (hepatic nuclear factor 4, alpha)

Organism: Mus musculus
Source: ChIP-Atlas target genes
Method: ChIP-seq peaks within 1 kb of the transcription start site, averaged over public experiments; at most 1,000 genes are listed

Genes ranked by mean peak score (1000):
Trabd2b, Pcyt2, Grb7, Proc, Selenop, Slc1a4, Plekhg6, Gys2, Iyd, Spns2, Xylb, Entpd8, Ly6g2, Ankrd6, Nr1i3, Fam47e, Tkfc, Gchfr, Mia2, Qprt, Nat2, Proz, Nfe2l2, Ilrun, C4b,
Hook2, Nudt12, Sardh, Glyctk, Cideb, Fbxw5, C8g, Anks4b, Cers2, Naprt, Arpin, Cfb, Rdh7, Plscr3, Zbtb43, Pink1, Zfp112, Itpripl1, Fdxr, Tbcel, Aspdh, Tmprss6, Scrn2, Sbf2, Pcnx3,
Map3k11, Trim7, Aadat, 1600014C10Rik, Mtmr4, Eef2, Lrp1, H2-K1, Tepsin, Ndufaf8, Ephx2, Nags, Cyp2d26, Farp2, Rmnd5a, Haao, Faah, Pdcd6, Xdh, Pxylp1, Apob, Ces2e, Pklr, Cenpv, Exoc6,
Arsg, Grtp1, Spr, Nup42, Nhlrc2, Dclre1a, Ankrd28, Arap1, Acot12, Hes6, Hnf1a, Sord, Tmem25, Lcat, Sdsl, Tchhl1, Pafah2, Rdh9, Hectd2, Got2, Sec16b, Hdhd3, Pou2af2, Rdh5, Slc23a1,
Ccdc68, G6pc1, Kif11, H2-Q10, Kyat3, Sepsecs, Ptpmt1, Pcmt1, Gpt, Aqp11, Mapk14, Pck1, Leap2, Tef, Bco2, Ptpa, Crat, Il18, Slc35d1, Apon, Fam169b, Tlcd4, Serpina3m, Cacul1, Rassf7,
Acy1, Irgm2, Epha1, Clcn2, Polr2h, Nos1ap, F3, Alyref2, Nr1i2, Uroc1, Dnajc22, Zfp292, A630076J17Rik, Slc6a12, Mocos, Zc3h18, Top1, Xrcc1, Il7, Phf5a, Aco2, Asgr1, Zfp874b, Tmbim6, Asmt,
Creb3l3, Il11ra1, Rarres2, Tmem87a, Ganc, Slco2b1, Pinlyp, Abcc6, Itga1, Adk, Tmt1b, Galm, Cyp2a12, Pdk4, Sucla2, Mlxipl, Abcd2, Hmgcs1, Hpdl, Ap5s1, Ap3m1, Ces2a, Rab24, Prelid1, Dennd5b,
Hsd17b13, Bhmt, Fsip1, Fgd4, Gata4, Ahcyl1, Lipc, Gstz1, Acox2, Tns3, Cyp2a22, Cyp2d22, Chac2, Asgr2, Acadl, Sec24a, Ap1ar, Qtman, Bbox1, Sf3b6, Nmt1, Tmem147, Phykpl, Nipsnap1, F2,
Abat, Slc26a8, Ptprd, Arhgef7, Carhsp1, Ca5a, Tmem86b, Etfa, N4bp2, Macir, Lysmd4, Cd302, Entpd5, Ugdh, Itih3, Ociad2, Albfm1, Sh3d19, Aldh8a1, Pipox, Ttpa, Wdr82, Bkgd, Zfand4, Igfbp1,
Cyp2d10, Ppif, Aqp4, Wdcp, Lif, Rtp3, Slc25a22, Serpine1, Plin2, Sgk2, Ndrg2, Ifitm3, Rdh16f2, Ncoa4, Inhbe, Slc47a1, Txnl4b, Dhx38, Il4ra, Chic2, Dppa3, Coq8a, Phactr4, H2-L, H2-D1,
Fads2, Gcsh, Pdia5, Plpp2, Sec22c, Caprin1, Tmem143, Syngr4, Pglyrp2, Slc25a47, Pllp, Trmt5, Slc38a6, Efna1, Mlf2, Zc2hc1c, Acyp1, Ercc6, Apoa2, Rgs12, Pstpip2, 2900026A02Rik, Uqcc6, Sec23a, Timd2,
Rab43, Ldlrad3, Pkp4, Apoc2, Pdzk1, Rbm47, Pex11g, Cxcl1, Mgmt, Cenpa, Selenoi, Cyp2c70, Slc60a2a, Abcd3, Mgst1, Selenoo, Acadm, Rnf13, Mrpl4, Magi1, Rnf19a, Tmem120a, Rnf103, Dtx4, Sp1,
Nudcd1, Eny2, Atp5f1b, Abhd14b, Abhd14a, Vdac1, Ppp4r3a, Arhgef19, Cish, Polg, Slc22a7, Camsap3, Agxt2, Idh1, Cd160, Smu1, Rorc, Ahcy, Syne4, Kng1, 4833420G17Rik, Ablim1, Them7, F10, Rab5if,
Kynu, Gatd1, Sec24c, Hnrnpf, Mettl26, Cycs, Wipf3, Apoc3, Cyp4v3, Atp7b, Alg11, Gnpnat1, Hjv, Chdh, Spen, Hrg, Wee1, Akr1b7, Cdc14b, Cebpb, Hspe1, Hspd1, Bmp2k, Kmo, Ubqln1,
Pttg1ip, Dusp12, Rbks, Babam2, Cndp2, Pla2g12b, Chp2, Kif21a, Nostrin, Klc4, Nyap1, Mrpl2, Pex16, Upb1, Icam1, Serpina11, Tbca, Slc2a9, Fam110c, Acy3, Inf2, Ppp1r3b, 2610528J11Rik, C1rl, Errfi1,
Pgpep1, Cutal, Mcfd2, Zfp141, C130074G19Rik, Sap30l, Eif4g1, Otud4, Pm20d1, Birc2, F7, Bmal1, Mttp, Fgfr4, F13b, Fam50b, Slc25a25, Sesn1, Cep57l1, Smlr1, Spp2, Cbr4, Wdr11, Zfp830, Cct6b,
Xpa, Smim10l1, Slc39a4, Slc26a1, Mpzl2, Cat, Zfp146, Slc22a4, Bloc1s2, Ttll5, Erg28, Cth, Gstm4, Gpd1, Blmh, Cyp2d40, Ndst1, Klhl5, Hsd17b4, Phyh, Dmac1, Lpgat1, Lzts2, Perp, Slc35a3,
Mvb12a, Spata2l, Ces1e, Zc3h12d, Dsc2, 4833439L19Rik, Slc67a1, Cpped1, Cyp3a59, Nbeal2, Sult1b1, Pla2g6, Trak2, Tgif1, Prickle4, Frs3, Zbtb7b, Dkk4, Nek7, Kmt2c, A430005L14Rik, D5Ertd579e, Mapk6, Gpr155, Taok3,
Chrna2, Ifit3, Cdcp1, E030018B13Rik, Mov10, Abcb4, Cyp8b1, Mapkap1, Cnn3, Fadd, Trim26, Abca6, Slc30a3, Egln2, Nr1h3, Sema4g, Ehhadh, Ccdc28a, Tmem17, Utp11, Etnppl, Ublcp1, Treh, Acp5, Nfkbiz,
BC004004, Ddx23, Tpt1, Irak2, Stard7, Wnt5b, Fhip1b, Acsl1, Serp1, Eif2a, Sult2a8, Upp2, Prkag2, Zfp623, Nqo2, Zfp28, Irs2, Slc20a2, Cyp4f14, Stub1, Ifnar1, Pdp2, 2010003K11Rik, Timm8a1, Cln8,
Pskh1, Ahsg, Vps51, Ube2c, Slc35a4, Apbb3, Pkig, Rdh16, Gsdme, Aldh3b1, Nr0b2, Immp2l, Vps29, Rad9b, Nmd3, Rilp, Klhl33, Hint2, Dolpp1, Eif4ebp2, Vkorc1, Rad51, Iqgap2, C2, Aox1,
Dock5, Rbp7, Ctsz, Ifit3b, Hpd, Ddb1, Tead3, Vcpip1, Cpn2, Tex12, Ncor2, Cyp3a13, Rabep1, Tmem41a, Pdilt, Apof, Pdcd11, Atp5mk, H6pd, Crebzf, Chd1, Apbb2, Pcmtd1, Pxdc1, Eaf2,
Edf1, Slc35d2, Stard10, Dlat, C030006K11Rik, Snrpc, Crip2, Elk4, Mmut, Cenpq, Dph5, Ppfibp2, Acot4, Lztr1, Wfs1, Mettl17, Tmem37, Myo5b, Pex2, Eva1c, Ccser2, Gas2, Fancf, Cyp7a1, Pgm1,
Rasl10b, Urad, Vegfc, Mme, Prg4, Ece1, Msra, Hadh, Cpb2, Abl1, Dtnbp1, Wfdc21, Ifngr1, Tpk1, N4bp2l2, Washc4, Elmod2, Rab17, Fbxo22, Susd2, F9, Abhd17c, Stk11, Depdc7, Srxn1,
Dcxr, Dhcr7, Sertad2, Nadsyn1, Lmbr1, Rps3a1, Eif5, Zfp787, R3hcc1l, Echs1, Zfp874a, Gpcpd1, Msh3, Dhfr, Nr1d2, Dnmt3a, Abcb11, Rbm15, Chka, Cdk5, Zfp219, Hint1, Frg2f1, Foxj3, Nufip1,
Gpalpp1, Arhgef18, Hsd3b3, Ncoa2, Ebpl, Tcerg1, Rnf11, C4a, Hectd1, Aunip, Gltpd2, Tmem219, Hdac1, Gde1, Gckr, Morn2, Dhx57, Mrpl34, Ints11, Cptp, Tor1aip2, Pcif1, Rexo1, Arf4, Acad9,
Fas, Tor1aip1, C9, Vamp5, Tedc2, Tle5, Tymp, Ccl9, Necab1, Igsf23, Mical2, Stx4a, Sgk3, Mcm7, Ap4m1, Gsap, Suds3, Olfm3, Hagh, Fahd1, Ergic3, 6430550D23Rik, Krt8, Ube2i, Aldh1l1,
Galnt9, Lpar1, Myo7a, Otc, Aqp8, Mocs2, Cyp2e1, Ypel5, Cyp2c50, Slc25a1, Ndufa2, Ik, Slc30a1, Rab32, Gss, Fxyd1, Ptpn6, Def8, Klk1b4, Gm20346, Ifi27, Osr2, Dnhd1, Repin1, Rara,
Fah, Trmt2a, Ranbp1, Tbcd, Zfp784, Aifm1, Cobl, Ugt2b1, Mkln1, Zdhhc1, Crb3, A1cf, Eci3, Epn1, Crebrf, Tmem259, Ca3, Fbp1, Slc25a51, Slc25a34, Slc10a5, Fgf1, Csrp3, Whamm, Ngef,
Yeats4, Tm6sf2, Pomt2, Slc12a7, Rrp9, Parp3, Tnpo3, Cyp2c54, Ttc7b, Lgals1, Oasl1, Rbp2, Dnajc25, Eif6, Nrros, Bpnt1, Trak1, Alg14, Igsf8, Ddit3, Rars2, Orc3, Acap2, Eif4e3, Iffo1,
Neu2, Stat5b, Ppip5k2, Gin1, Inhbc, Vav2, Mindy2, Kank2, Btg2, Zyx, Bdh1, Rsbn1l, Slc29a1, Hsd17b2, Zc3h14, Brwd1, E2f3, Ltbr, Slc15a5, Slc6a13, Pnrc2, Abhd3, Rpl15, Nkiras1, Nfix,
Ing2, Ldb3, Atosa, Plxnb2, Pgap1, Rras, Fgr, Slc38a7, 1810055G02Rik, Nudt19, Timm13, Ice2, Pitpnm2, Cyp3a25, Ube2r2, Lrp3, Foxp1, S1pr5, Cep170b, Clk4, BC049762, Sqor, Ggnbp2, Apba3, Phkg1,
Lman1, Mief2, Pcx, Gm12500, Ampd2, Cdc37l1, Adipor1, Emc9, Sema4a, Abcd4, Pls1, Gdpgp1, Cib1, Il22ra1, C9orf72, Hgd, Rnf187, Miga2, Lonp1, Catsperd, Rarg, Lyst, Cyth1, Nectin1, Dennd1a,
Sspn, Timm17a, Ces1d, Tubb4b, Palb2, Dctn5, Pros1, Etl4, Bnip1, Hsd17b7, F12, Creb3l2, Plcg1, Nr2f6, Inhca, Fetub, Ces2h, Acvr2a, Pde8a, Irf2bp2, Zfp511, Tubgcp2, 1110059E24Rik, Gcat, Khdrbs3,
Xk, Lnx2, Rffl, Slc27a5, Tnk2, Erf, Slc18b1, Arhgap12, Smndc1, Gga1, Trf, Osbpl9, Arc, H2-Q8, H2-Q6, Ubxn6, Hdgfl2, Arfgap2, Rap1a, Fam107b, Arhgap42, Vars2, Gtf3a, Usp2, Map2k6,
Pid1, Mrps21, Gadd45a, Zfp62, Rbm48, Pex1, Xpo7, Bcar3, Slain2, Cabyr, Nmrk1, Oga, Tmed10, Slc25a10, Rabgap1l, Cox20, Zfand2b, Mob3a, Izumo4, Zfp36l2, Yap1, Zfp764l1, Ccdc50, Zfr2, Ttk,
Prlr, Hivep1, Ostf1, Serpina1b, Zbtb7c, Rwdd3, Zfp273, Gfod1, Fgfr3, Zfp46, Dnajc19, Gnai2, Tmem14c, Txnrd1, Nf2, Ppp6r3, Ptk2b, Ctsh, Ola1, Imp3, Aadac, Jup, Ticam1, Ak4, Mob3c,
Ppara, Setx, Leng9, Slc25a39, Nr5a2, Lin7a, Cyp2c39, Abhd17b, Olfml1, Pla2g12a, Tfrc, Pfdn2, Nit1, Tspan12, Bltp1, Fos, Cyp2c37, Gamt, Cabcoco1, Spag4, Crp, Med6, Gk, Asb1, Eif2ak2,
Ndufs1, Eef1b2, Cfhr1, Rcbtb1, Oma1, Alkbh7, Garin5a, Emc10, Brip1, Tmem38b, Slc30a6, Ttyh2, Dusp23, Azin1, Crnkl1, Cfap61, Smarcd2, Apoc1, Mmp14, Dhrs4, Ptbp3, Dnaja2, Osbpl8, Ido2, Akap11,
Otulin, Eif4b, Lrrc61, Ppt2, Dhtkd1, Slc17a9, Khdrbs1, Sdc1, Pgk1, Optn, Tspan10, Hsd17b14, Rbm4b, Ndufaf4, Wdfy2, Dgcr2, Xrcc6, Eci1, Desi1, Rassf5, Clock, Chuk, Eepd1, Xkr9, Traf4
